# PRKACB

Organism: Homo sapiens
Source: Enrichr library BioPlex 2017
Set type: proteins that physically interact with the named protein or belong to its complex
Resource: http://bioplex.hms.harvard.edu/

Genes (35):
- AKAP1 (A-kinase anchoring protein 1)
- AKAP11 (A-kinase anchoring protein 11)
- AKAP14 (A-kinase anchoring protein 14)
- AKAP5 (A-kinase anchoring protein 5)
- AKAP7 (A-kinase anchoring protein 7)
- AKAP9 (A-kinase anchoring protein 9)
- AP2M1 (adaptor related protein complex 2 subunit mu 1)
- BMP1 (bone morphogenetic protein 1)
- CDK5RAP2 (CDK5 regulatory subunit associated protein 2)
- DCLRE1C (DNA cross-link repair 1C)
- DFFB (DNA fragmentation factor subunit beta)
- DNA2 (DNA replication helicase/nuclease 2)
- DYRK1A (dual specificity tyrosine phosphorylation regulated kinase 1A)
- ETFB (electron transfer flavoprotein subunit beta)
- FKBP5 (FKBP prolyl isomerase 5)
- GPR161 (G protein-coupled receptor 161)
- HSP90AB4P (heat shock protein 90 alpha family class B member 4, pseudogene)
- KLHL28 (kelch like family member 28)
- LOC100134230
- MLF1 (myeloid leukemia factor 1)
- MRPS15 (mitochondrial ribosomal protein S15)
- NAPG (NSF attachment protein gamma)
- NPAS1 (neuronal PAS domain protein 1)
- PDE4DIP (phosphodiesterase 4D interacting protein)
- PKIG (cAMP-dependent protein kinase inhibitor gamma)
- PRKACA (protein kinase cAMP-activated catalytic subunit alpha)
- PRKACG (protein kinase cAMP-activated catalytic subunit gamma)
- PRKAR1A (protein kinase cAMP-dependent type I regulatory subunit alpha)
- PRKAR1B (protein kinase cAMP-dependent type I regulatory subunit beta)
- PRKAR2A (protein kinase cAMP-dependent type II regulatory subunit alpha)
- PRKAR2B (protein kinase cAMP-dependent type II regulatory subunit beta)
- RABGGTB (Rab geranylgeranyltransferase subunit beta)
- RAPGEF5 (Rap guanine nucleotide exchange factor 5)
- VAPA (VAMP associated protein A)
- VAPB (VAMP associated protein B and C)
